Gene set: SRC
Species: Homo sapiens
Database: Harmonizome dataset PhosphoSitePlus Substrates of Kinases
Description: SRC proto-oncogene, non-receptor tyrosine kinase. This gene is highly similar to the v-src gene of Rous sarcoma virus. This proto-oncogene may play a role in the regulation of embryonic development and cell growth. The protein encoded by this gene is a tyrosine-protein kinase whose activity can be inhibited by phosphorylation by c-SRC kinase. Mutations in this gene could be involved in the malignant progression of colon cancer. Two transcript variants encoding the same protein have been found for this gene. [provided by RefSeq, Jul 2008] (NCBI Entrez Gene Database, 6714)
Link: http://www.ncbi.nlm.nih.gov/gene/6714
Set type: kinase
Association: substrate-kinase associations from low-throughput or high-throughput phosphoproteomics data
Measurement: association by data aggregation

Genes (229):
ABL1, ADAM12, AFAP1, AGTR1, AKAP8, AKT1, ANXA1, AP2B1, APP, AR, ARAF, ARAP3, ARHGAP35, ARHGAP5, ARHGDIA, ARHGDIB, ARHGEF4, ASAP1, ATXN2L, BCAR1, BCLAF1, BDKRB2, BMX, CACNA1C, CASP8,
CAV1, CAV2, CBL, CBLC, CCDC88A, CD46, CDC42, CDCP1, CDH2, CDH5, CDK1, CDK4, CDKN1B, CFL1, CHKA, CHN2, CHRNA7, CLTC, CNN2, CNN3, CORO7, CSF2RB, CTNNB1, CTNND1, CTNND2,
CTTN, CYP19A1, DAB1, DAG1, DAPP1, DDR2, DGKA, DLG4, DOK1, DVL2, EFNB1, EGFR, EMD, ESR1, EWSR1, EZR, FBXO5, FCRL3, FER, FHIT, FHOD1, FIP1L1, FLOT1, FLT4, FUBP1,
G3BP1, G6PD, GAB1, GABRG2, GAPDH, GIT1, GJA1, GLRB, GRB10, GRB2, GRIK2, GRIN1, GRIN2A, GRIN2B, GRK2, GSN, GTF2I, GUCY1B1, HCN2, HCN4, HCRTR1, HIPK2, HLA-A, HLA-B, HNF4A,
HNRNPK, HSP90AB1, IGF1R, IKBKB, IKBKG, ITGB3, ITGB7, JUP, KCNA3, KCNB1, KCND3, KCNJ1, KCNJ3, KDR, KHDRBS3, KHSRP, KIT, KRT19, L1CAM, LMTK1, LRP1, MAPT, MDM2, MEGF10, MMP14,
MPZL1, MTSS1, MUC1, MYH9, MYLK, NCKIPSD, NDFIP2, NDUFV2, NECTIN2, NELFCD, NFKBIA, NGEF, NOS2, NOXA1, NPHP1, OCLN, OPRM1, PAG1, PDPK1, PELP1, PFN1, PIP5K1C, PKD1, PLCG1, PLCG2,
PLD2, PLEKHG2, PLSCR1, PPP2CA, PRDX1, PRKCD, PRKD1, PROM1, PTEN, PTK2, PTK2B, PTPN6, PTPRA, PTPRJ, PTTG1IP, PXN, RAC1, RACK1, RAF1, RAPGEF1, RBM10, RET, RGS16, RHBG, RHOU,
RMDN3, ROCK2, RPS6KA3, RPS6KB2, RRAS, SDC2, SDC4, SDCBP, SDHA, SF3B2, SFPQ, SH3GL1, SH3GLB1, SH3PXD2A, SH3PXD2B, SHC1, SHC3, SLC25A4, SNCA, SORBS1, SPRY2, SPTAN1, SRC, SRRT, STAP2,
STAT1, STAT3, STAT5A, STAT5B, SYNJ2, TERT, TFG, TFRC, TGFBR2, THRAP3, TIAM1, TLR3, TNS3, TRIP10, TRIP6, TRPV1, TRPV4, UGT2B7, UNC5C, VAMP7, VAV1, VAV3, VIL1, WASF1, WBP2,
WNK4, WWOX, YWHAZ, ZC3H4
